NACC2 (NACC family member 2)
Homo sapiens, ChEA3 tissue library, hematopoietic

Content: genes co-expressed with the factor in samples of this tissue

Co-expressed genes (300):
PSAP, COTL1, PLXNB2, SPI1, ZBTB7B, RXRA, TCIRG1, ESRRA, ARAP1, FLNA, PLPPR2, PRKACA, DNAJC5, MS4A14, FCGR2C, EHBP1L1, RARA, EFHD2, TNFRSF1B, CTSZ, RNF166, SIRPA, OGFR, PRKCD, GMIP,
ITGB2, IMPDH1, UNC93B1, ARHGEF10L, LILRA1, FGR, VSIR, VASP, CSF1R, GNB2, GPR20, PNPLA6, ARRB2, HK3, SBNO2, LRRC25, MPEG1, DAGLA, LILRB2, GAA, APLP2, LYNX1, SERPINA1, CENPB, MARK2,
CTSS, RASA3, GRINA, MYO1F, GNAI2, CSK, C10orf105, CEBPB, TLR4, ZMYND15, PPP1R9B, ITGAL, NACC1, PLEC, LRP1, NFAM1, SDF4, ZYX, PGAP6, SH3BP5L, FGL2, AC079325.6, PPP1R12C, SECTM1, VCAN,
LASP1, SH3BP2, NDOR1, IGF2R, AP2A1, CROCC2, NBEAL2, TBC1D2, SCRIB, GPBAR1, CD300E, CARD9, HCK, ARHGEF1, NADK, ATXN7L3, GRN, FCGR3A, INPPL1, ABHD17A, NCF2, THEMIS2, MAP2K1, RAB5C, MGAT1,
ZNF703, HSPA7, CFP, KNDC1, MSN, MYO1G, KIFC2, ACTN4, ZNF865, CHMP4B, TLR2, LAMP1, TNFRSF10B, CORO1B, TMEM250, TLN1, SSBP4, NCOR2, APOBR, PRELID1, DVL1, CST3, GJD3, ATP1A1, SLC15A3,
PREX1, CYP4F22, CLPTM1, SLC6A6, ITPK1, QSOX1, TAOK2, RAB35, GNS, TYMP, WAS, AP1S1, IQSEC2, UBTD1, NELFB, CLCN7, SH3BP1, FGFRL1, CD93, SCYL1, TRAF7, TLR8, SNAPC2, OLIG1, CD68,
NDST1, CORO1A, CALM3, DCAF15, IL13RA1, PITPNM1, ATG16L2, SIRPD, ABHD16B, LYZ, PIEZO1, SLC16A3, STAC3, SIGLEC7, SNX18, CASP5, SLC39A7, PKN1, FRAT1, FCGR1BP, AHNAK, PGAM1, RP13-128O4.3, MYH9, FAM110A,
FCN1, ARHGDIA, SLC36A1, SLC49A3, P4HB, GRK6, RP11-120K18.3, G6PD, KIAA0930, MS4A7, KLHL17, UBE2M, MAFB, AP3D1, WBP1LP2, TMEM102, SLC52A2, PBX2, ANAPC2, CSNK1G2, SCAF1, ZNF385A, RNASET2, EMILIN2, TTYH3,
NPEPL1, NSMF, TRAPPC14, SH2B2, TMEM170B, OPLAH, PFN1, ZNF710, RP4-576H24.2, MYOF, KCTD12, YKT6, RP11-603B24.6, SENP3, ZNF598, ZCCHC24, STX11, MAP7D1, APH1A, FLII, GSK3A, RBM42, CALHM2, ELF4, DGCR2,
TSHZ3, RP5-966M1.6, MEIS3P1, PLEKHO2, ARHGAP45, LYN, CYBA, DOCK2, INO80E, ARFGAP1, LYPD2, NFE2L1, SLC25A22, PLCB2, MLLT1, ERF, ACAP3, SMPDL3A, MAN2B1, ITGA7, LMF2, NEURL4, AKT1, CDH23, ISY1-RAB43,
TMEM259, LPCAT1, SURF4, CD101, SLC4A2, LMNA, MID1IP1, TNFAIP2, ABCD1, BAG6, DOK2, SEC61A1, NOP9, LTB4R2, KCTD17, EIF4A1, CSTA, KCNQ1, RRAS, CYC1, CYBB, RNH1, CRTAP, ATP13A1, HSF1,
PCDHGB7, SRGN, ELK1, VARS1, CTSD, IQGAP1, KLF16, NIBAN2, FMNL1, SLC45A4, TIMP2, TRIM8, GRK2, FBXW5, FURIN, EIF4G1, CAMTA2, BCL6, ABR, ATP6AP1, CAPN2, IL10RA, ARL8A, HIRA, ZDHHC7
